lipase activity
Homo sapiens, Harmonizome dataset GO Molecular Function Annotations 2025

Catalysis of the hydrolysis of a lipid or phospholipid. (Gene Ontology, GO_0016298)

Link: http://amigo.geneontology.org/amigo/term/GO:0016298
Set type: molecular function
Association: gene-molecular function associations from curated gene annotations
Measurement: association by literature curation

Genes (46):
PITPNM3, ABHD1, AADAC, DAGLB, NCEH1, SEC23IP, ABHD11, MGLL, LIPG, PNPLA5, PNLIPRP2, LCAT, PNPLA1, PNPLA2, ABHD12B, ABHD5, DDHD1, LIPF, LIPH, ABHD16B, LIPI, ABHD3, ABHD2, PNLIP, LPL,
SCGB1D1, FA2H, LIPC, PLBD1, ABHD12, ABHD6, DDHD2, LYPLA1, LIPE, PLBD2, CES1, PNLIPRP1, ABHD16A, ABHD15, PLA2G10, PNPLA3, CEL, LYPLAL1, LDAH, DAGLA, PNPLA4
